Organism: Homo sapiens
Source: miRecords validated targets

Validated targets (1):
- FOXP1 (forkhead box P1): PMID 21248104

microRNA: gga-mir-9
